Organism: Homo sapiens
Source: DisGeNET, all sources
Class: Disease or Syndrome

Score 0.3 or more (1):
- IDS (iduronate 2-sulfatase)

Score below 0.1, mostly text-mined (24):
ARSH TFRC IDSP1 F9 FMR1 IDUA RPS27 TTK MPEG1 EOLA1-DT CANX CD34 CD38 FOXG1 AFF2 L1CAM CD99 PER1 PER2 CLOCK ABCB6 DESI1 BMAL2 SLC35G1

Disease: Mucopolysaccharidosis II
UMLS: C0026705
